Organism: Xenopus laevis
Source: Gene Ontology annotations
Aspect: biological process
Evidence codes: IDA direct assay; IEA electronic annotation; IGI genetic interaction; IMP mutant phenotype; IPI physical interaction; ISO sequence orthology; ISS sequence or structural similarity; NAS non-traceable author statement

Genes annotated directly (40):
- otx2.S (orthodenticle homeobox 2 S homeolog): acts upstream of or within, IDA PMID:12710967
- znf423.L (zinc finger protein 423 L homeolog): acts upstream of or within, ISS PMID:20547764
- pbx1.S (pre-B-cell leukemia homeobox 1 S homeolog): acts upstream of or within, IGI with meis1.S PMID:11960001; IDA PMID:16631621
- ybx2.L (Y-box binding protein 2 L homeolog): acts upstream of or within, IDA PMID:2247479
- dmrt1.L (doublesex and mab-3 related transcription factor 1 L homeolog): acts upstream of or within, IMP PMID:17118014
- foxa2.L (forkhead box A2 L homeolog): acts upstream of or within, IDA PMID:14697355
- sox17b.S (SRY (sex determining region Y)-box 17 beta, gene 1 S homeolog): acts upstream of or within, IMP PMID:15163629; IMP PMID:16193513; IMP PMID:16278889; IMP PMID:17719026
- tbxt.S (T-box transcription factor T S homeolog): acts upstream of or within, IMP PMID:11869292; IEA
- gtf2ird1.S (GTF2I repeat domain containing 1 S homeolog): acts upstream of or within, IDA PMID:11937490
- foxh1.L (forkhead box H1 L homeolog): acts upstream of or within, IDA PMID:10349617; IDA PMID:10473623; IDA PMID:14729957
- prmt1.S (protein arginine methyltransferase 1 S homeolog): acts upstream of or within, IMP PMID:19047371
- thra.S (thyroid hormone receptor alpha S homeolog): acts upstream of or within, IDA PMID:8969201; IEA
- eny2.L (enhancer of yellow 2 homolog L homeolog): acts upstream of or within, IEA; ISS
- vegt.L (vegt protein L homeolog): acts upstream of or within, IDA PMID:12361977; IMP PMID:17541407; IEA
- meis1.S (Meis homeobox 1 S homeolog): acts upstream of or within, IGI with pbx1.S PMID:11960001; IDA PMID:16631621
- sox9.S (SRY-box 9 S homeolog): acts upstream of or within, IMP PMID:12812785; IMP PMID:15464575
- ctnnb1.L (catenin beta 1 L homeolog): acts upstream of or within, IMP PMID:9473323; IMP PMID:9596583; IMP (has input UniProtKB:Q90722; has participant UniProtKB:O42486) PMID:9596583; NAS PMID:9596583; 1 more
- gata4.S (GATA binding protein 4 S homeolog): acts upstream of or within, IEA; ISS
- irx2.L (iroquois homeobox 2 L homeolog): acts upstream of or within, IDA PMID:12385755
- hnf1b.S (HNF1 homeobox B S homeolog): acts upstream of or within, IEA; ISS
- gata6.L (GATA binding protein 6 L homeolog): acts upstream of or within, IDA PMID:9029155; IEA
- id2.S (inhibitor of DNA binding 2 S homeolog): acts upstream of or within, ISS (has input UniProtKB:P35428)
- edil3.L (EGF like repeats and discoidin domains 3 L homeolog): acts upstream of or within, IPI with six3.L PMID:20823067; IPI with foxg1.L PMID:20823067
- irx1.L (iroquois homeobox 1 L homeolog): acts upstream of or within, IDA PMID:12385755; IMP PMID:14681193
- id2.L (inhibitor of DNA binding 2 L homeolog): acts upstream of or within, ISS (has input UniProtKB:P35428)
- thrb.L (thyroid hormone receptor, beta L homeolog): acts upstream of or within, IDA PMID:7590246; IEA
- zic1.S (Zic family zinc finger 1 S homeolog): acts upstream of or within, IMP PMID:16871635; IDA PMID:9655809
- lhx1.L (LIM homeobox 1 L homeolog): acts upstream of or within, IDA PMID:10926781; IDA PMID:11291848; IDA PMID:12710967; ISS
- thra.L (thyroid hormone receptor alpha L homeolog): acts upstream of or within, IDA PMID:8969201; IEA
- meis3.L (Meis homeobox 3 L homeolog): acts upstream of or within, IMP PMID:11566848
- stat3.L (signal transducer and activator of transcription 3 gene 1 L homeolog): acts upstream of or within, IDA PMID:10642787; ISS; IEA
- mix1.S (Mix paired homeobox S homeolog): acts upstream of or within, IDA PMID:12710967
- foxh1.2.L (forkhead box H1, gene 2 L homeolog): acts upstream of or within, IDA PMID:12050132; IDA PMID:14729957
- pou5f3.2.L (POU class 5 homeobox 3, gene 2 L homeolog): acts upstream of or within, IDA PMID:15292233; IDA PMID:17950579; IDA PMID:18922797
- sox17a.L (SRY-box 17 alpha L homeolog): acts upstream of or within, IMP PMID:15163629; IMP PMID:19003160
- sia1.L (siamois homeodomain 1 L homeolog): acts upstream of or within, IDA PMID:12710967; IMP PMID:9371792
- irx3.L (iroquois homeobox 3 L homeolog): acts upstream of or within, IDA PMID:12385755
- foxg1.L (forkhead box G1 L homeolog): acts upstream of or within, IMP PMID:10683182; IDA PMID:9811573
- eomes.L (eomesodermin L homeolog): acts upstream of or within, IDA PMID:11585801; IEA
- fzd4.S (frizzled class receptor 4 S homeolog): acts upstream of or within, ISO PMID:11044615

Genes annotated directly: acts upstream of or within, ISS (36):
alx1.L, egr1.L, egr1.S, ets1.S, foxc2.L, foxc2.S, foxf1.L, foxf1.S, foxi1.L, foxi3.2.L, foxi3.2.S, foxi3.L, foxj2.S, foxo1.L, foxo3.L, gli1.S, gli3.L, glis2.S, irx1.S, mad2l2.S, meis3.S, pax3.L, pax3.S, pax8.L, pithd1.L,
pou2f1.S, prmt2.L, ptf1a.L, runx1.L, sox10.L, sox17a.S, sox2.L, sox9.L, wnt11b.L, zic2.L, zic2.S

Genes annotated directly: acts upstream of or within, ISS; IEA (5):
ebf3.L foxk2.L hnf4a.S stat3.2.L usp16.L

Genes annotated directly: acts upstream of or within, IEA (106):
- atxn7l3.S (ataxin 7-like 3 S homeolog)
- hmbox1.S (homeobox containing 1 S homeolog)
- elf1.L (E74 like ETS transcription factor 1 L homeolog)
- hmbox1.L (homeobox containing 1 L homeolog)
- mga.L (MGA, MAX dimerization protein L homeolog)
- maz.L (MYC associated zinc finger protein L homeolog)
- mef2a.S (myocyte enhancer factor 2A S homeolog)
- kdm5a.L (lysine demethylase 5A L homeolog)
- yaf2.L (YY1 associated factor 2 L homeolog)
- nfia.S (nuclear factor I/A S homeolog)
- klf15.2.S (Kruppel-like factor 15, gene 2 S homeolog)
- klf15.L (KLF transcription factor 15 L homeolog)
- thrb.S (thyroid hormone receptor, beta S homeolog)
- ebf3.S (EBF transcription factor 3 S homeolog)
- bmp4.L (bone morphogenetic protein 4 L homeolog)
- klf17.1.S (Kruppel-like factor 17, gene 1 S homeolog)
- tbx4.S (T-box 4 S homeolog)
- tbx4.L (T-box 4 L homeolog)
- tbx18.L (T-box 18 L homeolog)
- chd8.L (chromodomain helicase DNA binding protein 8 L homeolog)
- hnf1a.S (HNF1 homeobox A S homeolog)
- mef2d.S (myocyte enhancer factor 2D S homeolog)
- kat5.L (K(lysine) acetyltransferase 5 L homeolog)
- bmp7.S (bone morphogenetic protein 7, gene 1 S homeolog)
- klf7.L (KLF transcription factor 7 L homeolog)
- rnf10.S (ring finger protein 10 S homeolog)
- tbx15.L (T-box 15 L homeolog)
- tbx3.S (T-box 3 S homeolog)
- mef2a.L (myocyte enhancer factor 2A L homeolog)
- klf17.L (Kruppel-like factor 17 L homeolog)
- znf208.L (zinc finger protein 208 L homeolog)
- hnf4b.S (hepatocyte nuclear factor 4, beta S homeolog)
- tbx18.S (T-box 18 S homeolog)
- gata4.L (GATA binding protein 4 L homeolog)
- hnf4a.L (hepatocyte nuclear factor 4 alpha L homeolog)
- znf229.L (zinc finger protein 229 L homeolog)
- yaf2.S (YY1 associated factor 2 S homeolog)
- msl1.L (male-specific lethal 1 homolog L homeolog)
- zfhx3.L (zinc finger homeobox 3 L homeolog)
- runx3.L (RUNX family transcription factor 3 L homeolog)
- klf4.L (KLF transcription factor 4 L homeolog)
- klf4.S (KLF transcription factor 4 S homeolog)
- klf15.S (KLF transcription factor 15 S homeolog)
- tbx20.L (T-box 20 L homeolog)
- gpbp1l1.S (GC-rich promoter binding protein 1-like 1 S homeolog)
- nr3c1.S (nuclear receptor subfamily 3 group C member 1 S homeolog)
- tbx22.S (T-box 22 S homeolog)
- vezf1.S (vascular endothelial zinc finger 1 S homeolog)
- tbx3.L (T-box 3 L homeolog)
- irf7.L (interferon regulatory factor 7 L homeolog)
- ebf1.S (EBF family member 1 S homeolog)
- tbx5.S (T-box 5 S homeolog)
- vegt.S (vegt protein S homeolog)
- chd8.S (chromodomain helicase DNA binding protein 8 S homeolog)
- etv1.S (ETS variant transcription factor 1 S homeolog)
- zfhx3.S (zinc finger homeobox 3 S homeolog)
- gata5.L (GATA binding protein 5 L homeolog)
- hnf1a.L (HNF1 homeobox A L homeolog)
- tbx5.L (T-box 5 L homeolog)
- atxn7l3.L (ataxin 7-like 3 L homeolog)
- rybp.S (RING1 and YY1 binding protein S homeolog)
- tbxt.2.S (T, brachyury homolog, gene 2 S homeolog)
- klf2.S (KLF transcription factor 2 S homeolog)
- mef2d.L (myocyte enhancer factor 2D L homeolog)
- rnf10.L (ring finger protein 10 L homeolog)
- tbx1.S (T-box 1 S homeolog)
- gata6.S (GATA binding protein 6 S homeolog)
- hnf4g.L (hepatocyte nuclear factor 4 gamma L homeolog)
- coe3l.L (COE3-like L homeolog)
- elf2.S (E74 like ETS transcription factor 2 S homeolog)
- runx2.L (RUNX family transcription factor 2 L homeolog)
- gata5.S (GATA binding protein 5 S homeolog)
- znf341.L (zinc finger protein 341 L homeolog)
- vezf1.L (vascular endothelial zinc finger 1 L homeolog)
- bmp7.L (bone morphogenetic protein 7, gene 1 L homeolog)
- elf2.L (E74 like ETS transcription factor 2 L homeolog)
- tbx1.L (T-box 1 L homeolog)
- eny2.S (enhancer of yellow 2 homolog S homeolog)
- msl1.S (male-specific lethal 1 homolog S homeolog)
- rybp.L (RING1 and YY1 binding protein L homeolog)
- gpbp1l1.L (GC-rich promoter binding protein 1-like 1 L homeolog)
- nfib.L (nuclear factor I B L homeolog)
- klf15.2.L (Kruppel-like factor 15, gene 2 L homeolog)
- hnf4b.L (hepatocyte nuclear factor 4, beta L homeolog)
- hnf1b.L (HNF1 homeobox B L homeolog)
- runx1.S (RUNX family transcription factor 1 S homeolog)
- phip.S (pleckstrin homology domain interacting protein S homeolog)
- eomes.S (eomesodermin S homeolog)
- tbx22.L (T-box 22 L homeolog)
- phip.L (pleckstrin homology domain interacting protein L homeolog)
- tbx21.L (T-box 21 L homeolog)
- churc1.S (churchill domain containing 1 S homeolog)
- nr3c1.L (nuclear receptor subfamily 3 group C member 1 L homeolog)
- tbxt.L (T-box transcription factor Tr L homeolog)
- foxk2.S (forkhead box K2 S homeolog)
- nfix.S (nuclear factor I X)
- gpbp1.L (GC-rich promoter binding protein 1 L homeolog)
- maz.S (MYC associated zinc finger protein S homeolog)
- elf1.S (E74 like ETS transcription factor 1 S homeolog)
- tbx2.L (T-box 2 L homeolog)
- zbtb17.S (zinc finger and BTB domain containing 17 S homeolog)
- etv4.L (ETS variant transcription factor 4 L homeolog)
- bmp4.S (bone morphogenetic protein 4 S homeolog)
- runx3.S (RUNX family transcription factor 3 S homeolog)
- hnf4g.S (hepatocyte nuclear factor 4 gamma S homeolog)
- tbx2.S (T-box 2 S homeolog)

Further genes annotated to more specific terms (167):
bptf.S, mysm1.L, ndp.L, nkx3-3.S, rax2.L, pelp1.L, nr4a1.L, lmo4.2.S, isl2.S, tcf3.L, tfap2b.L, chuk.S, wnt8b.S, meis2.L, sub1.L, pknox1.S, zmiz2.L, nkx3-2.S, irf3.L, wnt8a.L, sall1.L, rax2.S, supt16h.S, mybl1.L, meox2.S,
e2f4.S, myod1.S, rbpj.L, myocd.L, nkx2-4.L, myos.L, pax6.L, wdr82.S, ep300.L, rax.S, crebbp.S, pknox1.L, sub1.S, pdx1.S, irf3.S, e4f1.S, cdk9.L, akirin1.S, irf9.L, e4f1.L, ppp1r10.S, usf2.L, nr2e3.S, nfat5.S, rax.L,
rbpj.S, zeb2.S, rnf4.S, pknox2.L, crebbp.L, purb.S, wnt8b.L, maml2.S, nkx2-1.L, znf750.L, purb.L, sox12.S, myos.S, tox4.S, phox2b.S, myocd.S, akirin1.L, tcf21.L, sox7.L, rnf4.L, sall4.L, mrtfa.S, nap1l1.S, dvl2.L, brd4.S,
supt16h.L, pdx1.L, stat6.L, irf6.2.L, lmo4.2.L, pknox2.S, sp7.S, wdr75.L, phox2b.L, maml1.L, cdx1.S, brd4.L, inhba.L, nkx3-1.S, rela.L, gdnf.L, irf9.S, mlx.S, ep300.S, ndp.S, pax6.S, crx.S, bmpr2.S, meox2.L, pax2.L,
rbmx.S, inhba.S, usf2.S, maml2.L, irf6.S, nhlh1.L, ubtf.S, rfx7.L, nhlh1.S, sp7.L, lmo4.L, znf143.S, mef2c.L, sall1.S, irf5.L, tp53.L, wdr82.L, ppargc1a.S, srf.S, pparg.L, atmin.L, irf5.S, lmo4.S, nkx2-4.S, srf.L,
irf8.S, nap1l1.L, lrp5.L, gtf2f1.L, maml3.S, isl2.L, zmiz1.L, mrtfb.L, myod1.L, mrtfb.S, mlx.L, ubtf.L, kdm1a.L, dhx9.L, pbx2.L, foxc1.L, rtraf.L, irf10.L, bptf.L, wnt8a.S, tox4.L, isl1.S, lrp6.L, pik3r1.S, dhx33.L,
zmiz2.S, phox2a.S, nfat5.L, mef2c.S, cdk9.S, ppargc1a.L, foxn4.S, mcidas.S, wnt3a.S, stat6.S, fgf1.L, fzd7.L, nol11.S, irf4.S, tbl1xr1.S, irf8.L, tbl1xr1.L

GO term: positive regulation of DNA-templated transcription
Any process that activates or increases the frequency, rate or extent of cellular DNA-templated transcription.
Identifier: GO:0045893
Synonyms: positive regulation of cellular transcription, DNA-dependent; positive regulation of transcription, DNA-dependent; positive regulation of transcription, DNA-templated; up regulation of transcription, DNA-dependent; up-regulation of transcription, DNA-dependent; upregulation of transcription, DNA-dependent
Parent terms: is a regulation of DNA-templated transcription; is a positive regulation of RNA biosynthetic process
Regulates: positively regulates DNA-templated transcription
Child terms with annotated genes: positive regulation of DNA-templated transcription, elongation (12); positive regulation of transcription by RNA polymerase I (5); positive regulation of transcription by RNA polymerase II (205); positive regulation of transcription by RNA polymerase III (1); positive regulation of termination of DNA-templated transcription (1); positive regulation of piRNA transcription (1); positive regulation of miRNA transcription (2); positive regulation of DNA-templated transcription initiation (2)
